SLC2A4 (Homo sapiens): relations recorded in curated interaction databases

SLC2A4 interacts with ACOX1 (BioGRID/HPRD) [PMID 16396496]; ACTN1 (BioGRID/HPRD) [PMID 16396496]; ACTN4 (BioGRID/HPRD) [PMID 16396496]; AKT2 (HPRD) [PMID 11500317]; ALG13 (BioGRID) [PMID 33961781]; AP1M1 (BioGRID) [PMID 19558319]; ARF3 (BioGRID/HPRD) [PMID 16396496]; ARF5 (BioGRID) [PMID 16396496]; ARFIP1 (BioGRID/HPRD) [PMID 16396496]; ATL3 (BioGRID) [PMID 33961781]; BSG (BioGRID/HPRD) [PMID 16396496]; CCDC116 (HPRD) [PMID 16396496]; CCT4 (HPRD) [PMID 16396496]; CFL1 (HPRD) [PMID 16396496]; CHCHD6 (BioGRID) [PMID 33961781]; CREB3 (IntAct/BioGRID) [PMID 25910212]; CRNKL1 (BioGRID) [PMID 16396496]; CTSD (BioGRID/HPRD) [PMID 16396496]; CYP2S1 (BioGRID) [PMID 33961781]; DAXX (IntAct/BioGRID/HPRD) [PMID 11842083]; DLD (BioGRID/HPRD) [PMID 16396496]; DNAJC12 (IntAct/BioGRID) [PMID 26186194, 28514442, 33961781]; DNAL4 (HPRD) [PMID 16396496]; EHD2 (BioGRID) [PMID 15182197]; ESYT2 (BioGRID/HPRD) [PMID 16396496].
SLC2A4 interacts with FAR1 (BioGRID/HPRD) [PMID 16396496]; FIS1 (BioGRID) [PMID 33961781]; FKBP10 (BioGRID/HPRD) [PMID 16396496]; GALNT5 (HPRD) [PMID 16396496]; GAPDH (BioGRID/HPRD) [PMID 16396496]; GNL3L (BioGRID) [PMID 16396496]; GOPC (BioGRID) [PMID 22610098]; GPAT4 (BioGRID) [PMID 33961781]; HADH (HPRD) [PMID 10068455]; HK2 (BioGRID/HPRD) [PMID 16396496]; HSP90AA1 (BioGRID/HPRD) [PMID 16396496]; IDH1 (BioGRID) [PMID 16396496]; IDH2 (HPRD) [PMID 16396496]; KLHL41 (BioGRID/HPRD) [PMID 16396496]; LNPEP (HPRD) [PMID 18713752]; LYPLA1 (HPRD) [PMID 15182197]; MAX (BIND) [PMID 12808131]; MERTK (HPRD) [PMID 16396496]; MVP (BioGRID/HPRD) [PMID 16396496]; MYC (BIND) [PMID 12808131]; NOM1 (BioGRID) [PMID 33961781]; NSF (BioGRID) [PMID 16396496]; P3H1 (BioGRID) [PMID 16396496]; P3H4 (BioGRID) [PMID 16396496]; PDIA6 (BioGRID/HPRD) [PMID 16396496].
SLC2A4 interacts with PRKAR1A (BioGRID/HPRD) [PMID 16396496]; PSMD7 (BioGRID/HPRD) [PMID 16396496]; RAB29 (BioGRID) [PMID 33961781]; RAB7A (BioGRID/HPRD) [PMID 16396496]; RNF185 (BioGRID) [PMID 33961781]; RPS27A (HPRD) [PMID 16396496]; SDF2L1 (BioGRID) [PMID 16396496]; SERPINH1 (BioGRID/HPRD) [PMID 16396496]; SLC25A4 (BioGRID) [PMID 33961781]; SLC5A3 (BioGRID) [PMID 33961781]; SLCO4A1 (BioGRID) [PMID 33961781]; SMAP2 (IntAct/BioGRID) [PMID 26186194, 28514442, 33961781]; SORT1 (BIND) [PMID 15992544]; SPG7 (BioGRID) [PMID 33961781]; SRFBP1 (HPRD) [PMID 16647043]; STRN3 (BioGRID/HPRD) [PMID 16396496]; TMEM263 (BioGRID) [PMID 33961781]; TUBB2A (BioGRID) [PMID 33961781]; UBA52 (HPRD) [PMID 16396496]; UBB (HPRD) [PMID 16396496]; UBC (HPRD) [PMID 16396496]; UBE2I (BioGRID/HPRD) [PMID 10655495, 11842083]; UBE2N (BioGRID/HPRD) [PMID 16396496]; WDR73 (BioGRID) [PMID 26186194].
SLC2A4 is in a complex with ACAP1 (CORUM) [PMID 17664335]; CLTC (CORUM) [PMID 17664335].